GOBP_SKELETAL_MUSCLE_SATELLITE_CELL_ACTIVATION
Homo sapiens, MSigDB 2026.2.Hs, GO biological process

skeletal muscle satellite cell activation

Exact source: GO:0014719

Members (5):
MEGF10, SOX15, CAPN3, XIRP1, EPHB1
